# Geographic Atrophy

Organism: Homo sapiens
Source: Enrichr library GeDiPNet 2023
Set type: genes associated with a disease
Resource: http://gedipnet.bicnirrh.res.in/

Genes (43):
ABCA1, ACAD10, ADAMTS9-AS2, ALDH1A2, APOE, ARHGAP21, ARMS2, B3GLCT, C2, C2-AS1, C3, C9, CETP, CFB, CFH, CFHR1, CFHR3, CFHR5, CFI, CNN2, COL4A3, COL8A1, CYP21A2, EXOC3L2, FUT6,
HMCN1, IMPDH1, KCNT2, LIPC, MARK4, MFF-DT, NPLOC4, PBX2, PILRA, RAD51B, RDH5, SKIC2, SLC16A8, SRPK2, SYN3, TMEM97, TRPM3, WHR1
